# basal cortex

Organism: Danio rerio
Source: Gene Ontology annotations
Aspect: cellular component
Evidence codes: IBA biological aspect of ancestor

The region that lies just beneath the plasma membrane on the basal edge of a cell.

Genes annotated directly (3):
- clasp2 (cytoplasmic linker associated protein 2): is active in, IBA
- phldb1a (pleckstrin homology-like domain, family B, member 1a): is active in, IBA
- phldb2b (pleckstrin homology-like domain, family B, member 2b): is active in, IBA

Identifier: GO:0045180
Parent terms: is a cell cortex region; part of basal part of cell
